Organism: Homo sapiens
Source: miEAA, GO Annotations indirect mature

microRNAs (277):
hsa-miR-3922-3p hsa-miR-302c-3p hsa-miR-363-3p hsa-miR-4716-3p hsa-miR-520b-3p hsa-miR-15a-5p hsa-miR-6882-5p hsa-miR-221-3p hsa-miR-222-3p hsa-miR-5006-3p hsa-miR-6754-3p hsa-miR-548ay-3p hsa-miR-6791-5p hsa-miR-449a hsa-miR-1253 hsa-miR-4635 hsa-miR-4486 hsa-miR-383-3p hsa-miR-520e-3p hsa-miR-493-5p hsa-miR-4685-3p hsa-miR-3121-3p hsa-miR-153-5p hsa-miR-377-3p hsa-miR-8059
hsa-let-7f-5p hsa-miR-6724-5p hsa-miR-4695-5p hsa-miR-30c-5p hsa-miR-3148 hsa-miR-3176 hsa-miR-106b-5p hsa-miR-548t-3p hsa-miR-8077 hsa-miR-9-5p hsa-miR-5196-3p hsa-miR-301a-3p hsa-miR-34b-3p hsa-miR-3184-5p hsa-miR-4266 hsa-miR-6867-3p hsa-miR-744-5p hsa-miR-1226-5p hsa-miR-5194 hsa-miR-335-5p hsa-miR-548s hsa-miR-372-3p hsa-miR-6878-3p hsa-miR-6079 hsa-miR-103a-3p
hsa-miR-4468 hsa-miR-143-5p hsa-miR-548f-3p hsa-miR-7113-3p hsa-miR-30d-5p hsa-miR-8073 hsa-miR-548a-3p hsa-miR-16-5p hsa-miR-484 hsa-miR-1304-5p hsa-miR-302b-3p hsa-miR-5695 hsa-miR-522-3p hsa-miR-493-3p hsa-let-7c-5p hsa-miR-101-3p hsa-miR-7977 hsa-miR-6843-3p hsa-miR-4451 hsa-miR-1292-5p hsa-miR-17-5p hsa-miR-646 hsa-miR-548t-5p hsa-miR-3124-3p hsa-miR-590-3p
hsa-miR-374b-5p hsa-miR-6837-3p hsa-let-7e-5p hsa-miR-6794-5p hsa-miR-548aa hsa-miR-30e-5p hsa-miR-200b-3p hsa-miR-423-5p hsa-miR-4781-3p hsa-miR-6499-3p hsa-miR-200c-3p hsa-miR-4292 hsa-miR-4796-3p hsa-miR-410-3p hsa-miR-588 hsa-miR-4793-5p hsa-miR-6802-5p hsa-miR-34c-5p hsa-miR-6750-3p hsa-miR-1294 hsa-miR-4517 hsa-miR-6800-5p hsa-miR-3144-3p hsa-miR-4699-5p hsa-miR-195-5p
hsa-miR-6773-5p hsa-miR-3925-5p hsa-miR-93-5p hsa-miR-181d-5p hsa-miR-296-5p hsa-miR-6799-3p hsa-miR-548az-3p hsa-miR-129-5p hsa-miR-4742-3p hsa-miR-10b-5p hsa-miR-6770-5p hsa-miR-544b hsa-let-7c-3p hsa-miR-520a-3p hsa-miR-4287 hsa-miR-98-5p hsa-miR-34a-5p hsa-miR-519d-5p hsa-miR-4755-5p hsa-let-7b-5p hsa-miR-1200 hsa-miR-874-3p hsa-miR-4723-5p hsa-miR-5692b hsa-miR-4294
hsa-miR-4778-3p hsa-miR-519c-3p hsa-miR-6757-3p hsa-miR-23b-3p hsa-miR-4470 hsa-miR-514a-3p hsa-miR-7111-5p hsa-miR-10a-5p hsa-miR-1180-3p hsa-miR-875-5p hsa-miR-515-5p hsa-miR-4694-3p hsa-miR-130a-3p hsa-miR-3123 hsa-miR-5699-5p hsa-miR-6834-5p hsa-miR-548ap-3p hsa-miR-192-5p hsa-miR-15b-5p hsa-miR-6761-3p hsa-miR-519e-5p hsa-miR-4251 hsa-miR-4471 hsa-let-7i-5p hsa-miR-146b-3p
hsa-miR-520c-3p hsa-miR-4701-5p hsa-miR-181b-5p hsa-miR-5692c hsa-miR-548ar-3p hsa-miR-650 hsa-miR-5088-3p hsa-miR-3612 hsa-miR-26b-5p hsa-miR-27b-3p hsa-miR-302e hsa-miR-6848-3p hsa-miR-3178 hsa-miR-374c-3p hsa-miR-181c-5p hsa-miR-3187-3p hsa-miR-124-3p hsa-miR-1277-3p hsa-miR-4324 hsa-miR-3692-3p hsa-miR-4640-5p hsa-miR-4779 hsa-miR-5583-3p hsa-miR-6832-5p hsa-miR-8055
hsa-miR-30a-5p hsa-miR-6864-5p hsa-miR-139-5p hsa-miR-3663-5p hsa-miR-3117-5p hsa-miR-202-3p hsa-miR-6508-3p hsa-miR-526b-5p hsa-miR-4755-3p hsa-miR-4639-3p hsa-miR-548e-3p hsa-miR-215-5p hsa-miR-6131 hsa-miR-6831-5p hsa-miR-1914-3p hsa-let-7g-5p hsa-miR-140-3p hsa-miR-548az-5p hsa-miR-4284 hsa-miR-548p hsa-miR-30b-5p hsa-miR-6507-5p hsa-miR-623 hsa-miR-326 hsa-miR-369-3p
hsa-miR-301b-3p hsa-miR-324-5p hsa-miR-4646-5p hsa-miR-6738-5p hsa-miR-204-5p hsa-miR-335-3p hsa-miR-885-3p hsa-miR-520f-3p hsa-miR-671-5p hsa-miR-4295 hsa-miR-454-3p hsa-miR-520d-3p hsa-miR-373-3p hsa-miR-4323 hsa-miR-20a-5p hsa-miR-4726-5p hsa-miR-5698 hsa-miR-6870-5p hsa-miR-224-3p hsa-let-7a-5p hsa-miR-6734-5p hsa-miR-519a-3p hsa-miR-4710 hsa-miR-182-5p hsa-miR-4435
hsa-miR-4500 hsa-miR-578 hsa-let-7d-5p hsa-miR-3666 hsa-miR-519b-3p hsa-miR-935 hsa-miR-378a-5p hsa-miR-374a-5p hsa-miR-3173-5p hsa-miR-4290 hsa-miR-155-5p hsa-miR-627-3p hsa-miR-302a-3p hsa-miR-651-5p hsa-let-7g-3p hsa-miR-218-5p hsa-let-7a-2-3p hsa-miR-4671-3p hsa-miR-204-3p hsa-miR-489-3p hsa-miR-3976 hsa-miR-375-3p hsa-miR-130b-3p hsa-miR-6126 hsa-miR-5693
hsa-miR-30a-3p hsa-miR-302d-3p hsa-miR-4424 hsa-miR-494-3p hsa-miR-514b-3p hsa-miR-5009-3p hsa-miR-211-5p hsa-miR-7976 hsa-miR-412-3p hsa-miR-6800-3p hsa-miR-6744-3p hsa-miR-3121-5p hsa-miR-6828-5p hsa-miR-21-5p hsa-miR-181a-5p hsa-miR-146a-5p hsa-miR-4682 hsa-miR-221-5p hsa-miR-582-5p hsa-miR-4757-5p hsa-miR-24-3p hsa-miR-144-3p hsa-miR-4458 hsa-miR-3927-3p hsa-miR-4469
hsa-miR-548at-3p hsa-miR-548as-3p

microRNA set: determination of left/right symmetry (GO:0007368)
